Set: PMC3008507__F5
Species: Homo sapiens
Database: Harmonizome dataset PFOCR Pathway Figure Associations 2024
Description: A genomic strategy for the functional validation of colorectal cancer genes identifies potential therapeutic targets. (Pathway Figure Optical Character Recognition, )
Study: PMC3008507
Link: https://pfocr.wikipathways.org/figures/PMC3008507__F5.html
Set type: pathway
Association: protein-pathway associations extracted from figures in published literature
Measurement: association by literature curation

Genes (124):
- ACTR3 (actin related protein 3)
- AIF1 (allograft inflammatory factor 1)
- AK5 (adenylate kinase 5)
- AKAP13 (A-kinase anchoring protein 13)
- ALDH2 (aldehyde dehydrogenase 2 family member)
- APOH (apolipoprotein H)
- ASGR1 (asialoglycoprotein receptor 1)
- ATP10A (ATPase phospholipid transporting 10A (putative))
- ATP8B2 (ATPase phospholipid transporting 8B2)
- BATF (basic leucine zipper ATF-like transcription factor)
- BRF1 (BRF1 general transcription factor IIIB subunit)
- BTN2A1 (butyrophilin subfamily 2 member A1)
- CCDC91 (coiled-coil domain containing 91)
- CD300A (CD300a molecule)
- CDC42EP3 (CDC42 effector protein 3)
- CDH1 (cadherin 1)
- CDH24 (cadherin 24)
- CDX1 (caudal type homeobox 1)
- CHEK2 (checkpoint kinase 2)
- CHST6 (carbohydrate sulfotransferase 6)
- CTNNB1 (catenin beta 1)
- DDR2 (discoidin domain receptor tyrosine kinase 2)
- DHPS (deoxyhypusine synthase)
- DOCK11 (dedicator of cytokinesis 11)
- EIF3B (eukaryotic translation initiation factor 3 subunit B)
- EIF4B (eukaryotic translation initiation factor 4B)
- EIF4EBP1 (eukaryotic translation initiation factor 4E binding protein 1)
- EIF4G1 (eukaryotic translation initiation factor 4 gamma 1)
- EIF5 (eukaryotic translation initiation factor 5)
- EWSR1 (EWS RNA binding protein 1)
- F10 (coagulation factor X)
- F13A1 (coagulation factor XIII A chain)
- FOXD1 (forkhead box D1)
- FZD10 (frizzled class receptor 10)
- FZD2 (frizzled class receptor 2)
- FZD9 (frizzled class receptor 9)
- GJA1 (gap junction protein alpha 1)
- GJB1 (gap junction protein beta 1)
- GJB2 (gap junction protein beta 2)
- GKAP1 (G kinase anchoring protein 1)
- GNAZ (G protein subunit alpha z)
- GSTT2 (glutathione S-transferase theta 2 (gene/pseudogene))
- GTF3C1 (general transcription factor IIIC subunit 1)
- GTF3C2 (general transcription factor IIIC subunit 2)
- GTF3C5 (general transcription factor IIIC subunit 5)
- HBP1 (HMG-box transcription factor 1)
- HNF4A (hepatocyte nuclear factor 4 alpha)
- HOXB4 (homeobox B4)
- ID2 (inhibitor of DNA binding 2)
- IL16 (interleukin 16)
- IL27RA (interleukin 27 receptor subunit alpha)
- ITM2C (integral membrane protein 2C)
- JUNB (JunB proto-oncogene, AP-1 transcription factor subunit)
- KCNJ10 (potassium inwardly rectifying channel subfamily J member 10)
- KIF20A (kinesin family member 20A)
- KITLG (KIT ligand)
- KLF5 (KLF transcription factor 5)
- KLHDC3 (kelch domain containing 3)
- LAT (linker for activation of T cells)
- LAT2 (linker for activation of T cells family member 2)
- LGALS1 (galectin 1)
- LGI1 (leucine rich glioma inactivated 1)
- LIF (LIF interleukin 6 family cytokine)
- LRP6 (LDL receptor related protein 6)
- LTC4S (leukotriene C4 synthase)
- LZTS1 (leucine zipper tumor suppressor 1)
- MAPK14 (mitogen-activated protein kinase 14)
- MARCKSL1 (MARCKS like 1)
- MDFI (MyoD family inhibitor)
- MGAT3 (beta-1,4-mannosyl-glycoprotein 4-beta-N-acetylglucosaminyltransferase)
- MMP1 (matrix metallopeptidase 1)
- MPZL2 (myelin protein zero like 2)
- MT-CO1 (mitochondrially encoded cytochrome c oxidase I)
- MYCBP2 (MYC binding protein 2)
- NASP (nuclear autoantigenic sperm protein)
- NPM1 (nucleophosmin 1)
- NPPC (natriuretic peptide C)
- NRG2 (neuregulin 2)
- OCLN (occludin)
- ONECUT1 (one cut homeobox 1)
- OVGP1 (oviductal glycoprotein 1)
- P2RY2 (purinergic receptor P2Y2)
- PHB2 (prohibitin 2)
- PLEKHA6 (pleckstrin homology domain containing A6)
- PLK1 (polo like kinase 1)
- PNKP (polynucleotide kinase 3'-phosphatase)
- POLR3C (RNA polymerase III subunit C)
- POLR3F (RNA polymerase III subunit F)
- PPARA (peroxisome proliferator activated receptor alpha)
- PPFIA1 (PPFI scaffold protein A1)
- PROCR (protein C receptor)
- PRRX2 (paired related homeobox 2)
- PTPN11 (protein tyrosine phosphatase non-receptor type 11)
- PTPRN2 (protein tyrosine phosphatase receptor type N2)
- RASA4 (RAS p21 protein activator 4)
- RB1 (RB transcriptional corepressor 1)
- RBL2 (RB transcriptional corepressor like 2)
- RBPMS (RNA binding protein, mRNA processing factor)
- RND3 (Rho family GTPase 3)
- RPL6 (ribosomal protein L6)
- RPS6 (ribosomal protein S6)
- RRM2 (ribonucleotide reductase regulatory subunit M2)
- SAA1 (serum amyloid A1)
- SAMD9 (sterile alpha motif domain containing 9)
- SART3 (spliceosome associated factor 3, U4/U6 recycling protein)
- SEC31A (SEC31 homolog A, COPII component)
- SERPINB8 (serpin family B member 8)
- SERPINE1 (serpin family E member 1)
- SLAMF1 (signaling lymphocytic activation molecule family member 1)
- SLC26A2 (solute carrier family 26 member 2)
- SNAI1 (snail family transcriptional repressor 1)
- SNW1 (SNW domain containing 1)
- SPAG9 (sperm associated antigen 9)
- SSB (small RNA binding exonuclease protection factor La)
- TBP (TATA-box binding protein)
- TMEM109 (transmembrane protein 109)
- TMEM126A (transmembrane protein 126A)
- TRAF6 (TNF receptor associated factor 6)
- TUBB3 (tubulin beta 3 class III)
- UCHL1 (ubiquitin C-terminal hydrolase L1)
- UGDH (UDP-glucose 6-dehydrogenase)
- UMPS (uridine monophosphate synthetase)
- WASF3 (WASP family member 3)
- YWHAG (tyrosine 3-monooxygenase/tryptophan 5-monooxygenase activation protein gamma)
